Organism: Candida albicans SC5314
Source: Gene Ontology annotations
Aspect: molecular function
Evidence codes: IEA electronic annotation

Genes annotated directly (1):
- CAALFM_C406370CA (uncharacterized protein): enables, IEA

GO term: solute:inorganic anion antiporter activity
Enables the transfer of a solute or solutes from one side of a membrane to the other according to the reaction: inorganic anion(out) + solute(in) = inorganic anion (in) + solute(out).
Identifier: GO:0005452
Synonyms: inorganic anion exchanger activity
Parent terms: is a antiporter activity
